Organism: Schizosaccharomyces pombe
Source: PomBase single-locus phenotype annotations

Genes whose perturbation gives this phenotype (2):
- ctp1 (CtIP family endonuclease): ctp1delta (deletion, gel electrophoresis) PMID:18378696
- mre11 (Mre11 nuclease): mre11delta (deletion, gel electrophoresis) PMID:18378696

Phenotype: increased duration of meiotic recombination double-strand break repair
A cellular process phenotype in which the duration of repair of double-strand breaks formed as part of meiotic recombination is longer than normal.
Identifier: FYPO:0005618
Synonyms: increased duration of double-strand break repair during meiotic recombination; increased duration of double-strand break repair involved in reciprocal meiotic recombination; increased duration of DSB repair involved in reciprocal meiotic recombination; prolonged meiotic recombination double-strand break repair
Parent terms: is a abnormal meiotic recombination double-strand break repair
